# positive regulation of T cell chemotaxis

Organism: Canis lupus familiaris
Source: Gene Ontology annotations
Aspect: biological process
Evidence codes: IBA biological aspect of ancestor; IEA electronic annotation

Any process that increases the rate, frequency or extent of T cell chemotaxis. T cell chemotaxis is the directed movement of a T cell in response to an external stimulus.

Genes annotated directly (2):
- OXSR1 (oxidative stress responsive kinase 1): involved in, IBA; IEA
- STK39 (serine/threonine kinase 39): involved in, IBA; IEA

Genes annotated directly: involved in, IEA (5):
ADAM10, CCR2, CXCL13, WNK1, WNT5A

Identifier: GO:0010820
Parent terms: is a regulation of T cell chemotaxis; is a positive regulation of lymphocyte chemotaxis; is a positive regulation of T cell migration
Regulates: positively regulates T cell chemotaxis
